Disease: separation anxiety disorder
Species: Rattus norvegicus
Database: Rat Genome Database disease ontology annotations
Description: An anxiety disorder that involves the feeling of excessive and inappropriate levels of anxiety over being separated from a person to whom the individual has a strong emotional attachment or place.
Identifier: DOID:10685
Synonyms: separation anxiety
Parent terms: is a anxiety disorder; is a Neurodevelopmental Disorders
Evidence codes: IEP expression pattern; ISO sequence orthology

Genes annotated directly (2):
- Ngf (nerve growth factor): IEP PMID:24407463
- Drd4 (dopamine receptor D4): ISO from CTD PMID:20731709
